Organism: Homo sapiens
Source: Human Protein Atlas

Genes (497):
- SLC13A5: (cancer enriched, 91.3 pTPM)
- SLC17A4: (group enriched, 18.3 pTPM)
- PLG: (cancer enriched, 397.7 pTPM)
- ARG1: (cancer enriched, 293.8 pTPM)
- MASP1: (group enriched, 28.4 pTPM)
- HGFAC: (cancer enriched, 34.3 pTPM)
- LDHD: (group enriched, 46.1 pTPM)
- APCS: (cancer enriched, 1149.3 pTPM)
- ADH1B: (cancer enriched, 832.6 pTPM)
- F12: (cancer enriched, 275.5 pTPM)
- AFP: (group enriched, 235.4 pTPM)
- APOA4: (cancer enriched, 368.2 pTPM)
- KLF15: (cancer enhanced, 42.1 pTPM)
- FNDC5: (group enriched, 8.9 pTPM)
- RND1: (cancer enhanced, 39.6 pTPM)
- SLCO1B1: (cancer enriched, 67.4 pTPM)
- SLC43A1: (cancer enhanced, 82.5 pTPM)
- SEC16B: (cancer enhanced, 16.9 pTPM)
- MLXIPL: (cancer enriched, 96.9 pTPM)
- C4A: (group enriched, 90.9 pTPM)
- PAH: (cancer enriched, 322.7 pTPM)
- AGT: (group enriched, 1585.9 pTPM)
- GPR88: (cancer enriched, 14.4 pTPM)
- TCP10L: (cancer enriched, 7.8 pTPM)
- HP: (cancer enriched, 14658.5 pTPM)
- CPB2: (cancer enriched, 350.2 pTPM)
- COX7B2: (cancer enhanced, 17.7 pTPM)
- SLC7A9: (group enriched, 12.6 pTPM)
- UGT2B10: (cancer enriched, 40.7 pTPM)
- VCY: (cancer enhanced, 4.2 pTPM)
- ADH1C: (cancer enriched, 461.3 pTPM)
- AGXT: (cancer enriched, 423.3 pTPM)
- SYPL2: (group enriched, 2.9 pTPM)
- C8A: (cancer enriched, 105.3 pTPM)
- NUGGC: (cancer enhanced, 4.7 pTPM)
- C4B (complement C4B (Chido/Rodgers blood group)): (cancer enhanced, 238.6 pTPM)
- PRAMEF10: (cancer enriched, 1.5 pTPM)
- CD5L: (cancer enhanced, 6.3 pTPM)
- FGF21: (cancer enriched, 68.1 pTPM)
- ATP2B2: (cancer enhanced, 15.7 pTPM)
- SERPINA7: (cancer enriched, 108.7 pTPM)
- TM4SF20: (group enriched, 7.3 pTPM)
- GPAM: (cancer enriched, 37.6 pTPM)
- PRR18: (group enriched, 1.4 pTPM)
- PAQR9: (cancer enriched, 7.3 pTPM)
- LRG1: (cancer enriched, 226.2 pTPM)
- PRG4: (cancer enriched, 52.6 pTPM)
- LCAT: (cancer enhanced, 56.1 pTPM)
- SEC14L4: (cancer enhanced, 4.9 pTPM)
- PAGE2B: (cancer enhanced, 24.8 pTPM)
- AFM: (cancer enriched, 87.7 pTPM)
- F5: (cancer enriched, 78.0 pTPM)
- RIDA (reactive intermediate imine deaminase A): (cancer enhanced, 344.5 pTPM)
- GUCA2B: (cancer enhanced, 9.0 pTPM)
- SAA4: (cancer enriched, 505.9 pTPM)
- TNP1: (group enriched, 13.0 pTPM)
- ETNPPL: (group enriched, 39.4 pTPM)
- AC132217.2: (group enriched, 2.3 pTPM)
- ABCC6: (cancer enhanced, 49.1 pTPM)
- SLC22A25: (cancer enriched, 1.4 pTPM)
- SLC38A3: (cancer enriched, 234.3 pTPM)
- CA5A: (cancer enriched, 12.4 pTPM)
- MAT1A: (cancer enriched, 194.4 pTPM)
- CFHR3: (cancer enriched, 74.3 pTPM)
- HPR: (cancer enriched, 430.5 pTPM)
- CCL25: (cancer enhanced, 32.6 pTPM)
- ACSL6: (group enriched, 3.0 pTPM)
- MBL2: (cancer enriched, 27.3 pTPM)
- MASP2: (cancer enriched, 239.7 pTPM)
- TMEM176A: (cancer enhanced, 932.6 pTPM)
- UGT2B17: (group enriched, 18.7 pTPM)
- ANKFN1: (cancer enhanced, 2.6 pTPM)
- AGTR1: (group enriched, 19.2 pTPM)
- FXYD1: (cancer enhanced, 222.6 pTPM)
- CPS1: (group enriched, 133.0 pTPM)
- CYP1A1: (group enriched, 31.8 pTPM)
- SLC16A11: (group enriched, 17.5 pTPM)
- PCK2: (cancer enhanced, 109.9 pTPM)
- FCN2: (cancer enhanced, 2.8 pTPM)
- RBP4: (cancer enriched, 6778.1 pTPM)
- CYP2C9 (cytochrome P450 family 2 subfamily C member 9): (cancer enriched, 165.5 pTPM)
- ADCY10 (adenylate cyclase 10): (cancer enriched, 3.5 pTPM)
- MYOM1: (cancer enhanced, 8.4 pTPM)
- TTC36: (group enriched, 28.5 pTPM)
- AMBP: (cancer enriched, 5486.1 pTPM)
- DAO: (cancer enriched, 41.2 pTPM)
- PLGLB2: (cancer enriched, 20.5 pTPM)
- IGFALS: (cancer enhanced, 16.7 pTPM)
- ATF5: (cancer enriched, 401.7 pTPM)
- PCK1 (phosphoenolpyruvate carboxykinase 1): (cancer enhanced, 169.1 pTPM)
- ADRA1A: (cancer enhanced, 2.9 pTPM)
- SAA2-SAA4: (cancer enriched, 16.0 pTPM)
- CFHR1: (cancer enriched, 918.7 pTPM)
- TTR: (group enriched, 5122.1 pTPM)
- CYP7A1: (cancer enriched, 36.4 pTPM)
- CDO1: (group enriched, 132.9 pTPM)
- HLF (HLF transcription factor, PAR bZIP family member): (cancer enhanced, 23.7 pTPM)
- CYP4F3: (group enriched, 51.9 pTPM)
- AADAC: (cancer enriched, 238.5 pTPM)
- DMGDH: (group enriched, 32.8 pTPM)
- IGSF23: (cancer enriched, 26.3 pTPM)
- ABCC2: (cancer enhanced, 29.0 pTPM)
- HAO2: (group enriched, 36.6 pTPM)
- GCK (glucokinase): (cancer enhanced, 9.5 pTPM)
- APOB: (cancer enriched, 362.3 pTPM)
- INHBE: (cancer enriched, 53.1 pTPM)
- KCNU1: (cancer enhanced, 1.3 pTPM)
- APOA5: (cancer enriched, 169.2 pTPM)
- DLK1: (cancer enhanced, 105.8 pTPM)
- FGG: (cancer enriched, 4055.5 pTPM)
- CYP27A1 (cytochrome P450 family 27 subfamily A member 1): (cancer enhanced, 337.8 pTPM)
- MAGEB17 (MAGE family member B17): (group enriched, 1.9 pTPM)
- UPB1: (cancer enriched, 36.7 pTPM)
- CIDEB (cell death inducing DFFA like effector b): (cancer enhanced, 41.2 pTPM)
- MBNL3: (cancer enhanced, 24.6 pTPM)
- CYP4F22: (group enriched, 11.1 pTPM)
- GPC3 (glypican 3): (cancer enhanced, 291.2 pTPM)
- AKR1C4 (aldo-keto reductase family 1 member C4): (cancer enriched, 254.3 pTPM)
- FST: (cancer enhanced, 98.9 pTPM)
- GC: (cancer enriched, 1758.7 pTPM)
- ERICH5: (cancer enhanced, 42.4 pTPM)
- SLC27A2: (cancer enhanced, 80.5 pTPM)
- ADH6: (cancer enriched, 89.5 pTPM)
- NAGS: (cancer enhanced, 18.9 pTPM)
- AMT: (cancer enhanced, 22.7 pTPM)
- FMO5: (group enriched, 158.3 pTPM)
- SOAT2: (group enriched, 6.4 pTPM)
- PAGE4 (PAGE family member 4): (group enriched, 85.5 pTPM)
- AKR7A3 (aldo-keto reductase family 7 member A3): (cancer enhanced, 91.8 pTPM)
- GLTPD2: (cancer enriched, 35.3 pTPM)
- DEFB132 (defensin beta 132): (cancer enhanced, 1.0 pTPM)
- TTPA: (cancer enriched, 25.9 pTPM)
- STBD1: (cancer enhanced, 61.9 pTPM)
- CRIP3 (cysteine rich protein 3): (cancer enhanced, 13.5 pTPM)
- APOC1: (cancer enriched, 13713.0 pTPM)
- OIT3: (cancer enhanced, 5.9 pTPM)
- TF (transferrin): (cancer enriched, 1360.3 pTPM)
- SLC38A4: (cancer enriched, 81.8 pTPM)
- IL27: (cancer enriched, 8.4 pTPM)
- CYP2C18: (cancer enhanced, 38.7 pTPM)
- APOM: (cancer enriched, 83.1 pTPM)
- SERPINA1: (cancer enriched, 15316.5 pTPM)
- REG3A: (cancer enhanced, 874.1 pTPM)
- C8B (complement C8 beta chain): (cancer enriched, 177.2 pTPM)
- CRYBA4: (group enriched, 1.2 pTPM)
- AC008162.2: (cancer enhanced, 1.8 pTPM)
- SLC51A: (cancer enriched, 56.6 pTPM)
- NR1I3: (cancer enriched, 54.1 pTPM)
- UROC1: (cancer enriched, 15.8 pTPM)
- HHEX: (group enriched, 38.9 pTPM)
- TM4SF4: (group enriched, 516.4 pTPM)
- TRIM55: (group enriched, 15.9 pTPM)
- SLC5A9: (cancer enhanced, 5.4 pTPM)
- SLC39A5: (cancer enhanced, 64.0 pTPM)
- SERPINF1: (cancer enhanced, 638.2 pTPM)
- SRD5A2: (group enriched, 5.2 pTPM)
- NPC1L1: (group enriched, 10.5 pTPM)
- C1S: (cancer enhanced, 745.8 pTPM)
- TMPRSS6: (group enriched, 82.6 pTPM)
- CHRNA4: (cancer enhanced, 3.3 pTPM)
- CRYAA: (cancer enhanced, 5.6 pTPM)
- FGGY: (cancer enhanced, 99.1 pTPM)
- LGALS4: (group enriched, 204.3 pTPM)
- TUBA3C (tubulin alpha 3c): (cancer enhanced, 3.9 pTPM)
- SLC22A10: (cancer enriched, 6.3 pTPM)
- AZGP1: (group enriched, 857.6 pTPM)
- CPN1: (group enriched, 37.9 pTPM)
- C8G: (cancer enriched, 321.6 pTPM)
- DCXR: (group enriched, 886.6 pTPM)
- OSGIN1: (cancer enhanced, 147.1 pTPM)
- UGT2B11: (group enriched, 22.5 pTPM)
- CXorf49C: (cancer enhanced, 1.4 pTPM)
- CBS: (cancer enhanced, 76.1 pTPM)
- SAA2: (cancer enriched, 1437.3 pTPM)
- SLC22A7: (cancer enriched, 164.0 pTPM)
- TM6SF2: (cancer enhanced, 12.1 pTPM)
- BTNL8: (group enriched, 4.8 pTPM)
- HAL (histidine ammonia-lyase): (cancer enriched, 40.4 pTPM)
- PRAP1: (cancer enriched, 1092.8 pTPM)
- RARRES2: (cancer enhanced, 1782.2 pTPM)
- MPPED1: (cancer enhanced, 3.3 pTPM)
- PC: (cancer enhanced, 63.7 pTPM)
- MTNR1B: (cancer enhanced, 1.5 pTPM)
- GBP7: (cancer enriched, 16.6 pTPM)
- UNC93A: (cancer enhanced, 9.3 pTPM)
- TM4SF5: (cancer enriched, 379.2 pTPM)
- FGB: (cancer enriched, 4509.3 pTPM)
- CT47A11: (cancer enhanced, 1.2 pTPM)
- UGT3A1: (group enriched, 12.4 pTPM)
- HAO1: (cancer enriched, 120.5 pTPM)
- SLC17A2: (cancer enriched, 19.9 pTPM)
- TST (thiosulfate sulfurtransferase): (cancer enhanced, 404.2 pTPM)
- GCKR: (cancer enriched, 24.9 pTPM)
- GLUD2: (cancer enhanced, 2.4 pTPM)
- ABCB11: (cancer enriched, 28.4 pTPM)
- ABCG5: (cancer enriched, 13.6 pTPM)
- MTTP: (cancer enriched, 49.8 pTPM)
- GPLD1: (cancer enriched, 13.4 pTPM)
- TSPO2: (cancer enhanced, 1.4 pTPM)
- CRP: (cancer enriched, 1039.9 pTPM)
- PROZ: (cancer enriched, 16.3 pTPM)
- NEU4: (group enriched, 17.0 pTPM)
- SLC27A5: (cancer enriched, 386.2 pTPM)
- APOE: (cancer enhanced, 8197.9 pTPM)
- HAAO: (cancer enhanced, 111.5 pTPM)
- SLC6A2: (cancer enhanced, 6.2 pTPM)
- DIO1: (group enriched, 70.8 pTPM)
- ONECUT2: (group enriched, 5.0 pTPM)
- HABP2: (cancer enhanced, 150.7 pTPM)
- SERPINA6: (cancer enriched, 372.4 pTPM)
- ASPG: (group enriched, 23.1 pTPM)
- CCL15 (C-C motif chemokine ligand 15): (group enriched, 63.8 pTPM)
- APOF: (cancer enriched, 42.7 pTPM)
- F11: (cancer enriched, 46.6 pTPM)
- AGXT2: (group enriched, 19.3 pTPM)
- ANGPTL8: (cancer enriched, 184.5 pTPM)
- APOC3: (cancer enriched, 11879.0 pTPM)
- FGA: (cancer enriched, 5313.9 pTPM)
- ASGR1: (cancer enriched, 494.7 pTPM)
- DPYS (dihydropyrimidinase): (cancer enhanced, 126.3 pTPM)
- HSD17B2: (cancer enhanced, 106.8 pTPM)
- BCHE: (group enriched, 41.4 pTPM)
- OPRPN: (group enriched, 7.6 pTPM)
- SERPIND1: (cancer enriched, 487.1 pTPM)
- SPP2 (secreted phosphoprotein 2): (cancer enriched, 110.2 pTPM)
- SLC22A1: (cancer enriched, 112.9 pTPM)
- SLCO1B3: (cancer enhanced, 19.0 pTPM)
- C9: (cancer enriched, 113.6 pTPM)
- PON1: (cancer enriched, 75.9 pTPM)
- SULT2A1: (cancer enriched, 316.6 pTPM)
- UGT1A1: (cancer enriched, 167.5 pTPM)
- SERPING1: (cancer enhanced, 1194.4 pTPM)
- VTN: (cancer enriched, 4796.1 pTPM)
- CRHBP: (group enriched, 2.7 pTPM)
- NR0B2: (group enriched, 68.1 pTPM)
- GOLT1A: (cancer enriched, 162.4 pTPM)
- SELENOP: (cancer enhanced, 1387.0 pTPM)
- OTC: (cancer enriched, 75.9 pTPM)
- DGAT2: (cancer enhanced, 96.8 pTPM)
- MOGAT3: (cancer enhanced, 14.7 pTPM)
- CFHR5: (cancer enriched, 71.5 pTPM)
- GYS2: (cancer enriched, 15.0 pTPM)
- A1CF (APOBEC1 complementation factor): (cancer enriched, 35.4 pTPM)
- ACSM2A (acyl-CoA synthetase medium chain family member 2A): (group enriched, 96.6 pTPM)
- ADH1A: (cancer enriched, 407.8 pTPM)
- C4BPA: (group enriched, 630.3 pTPM)
- HSD17B6: (cancer enriched, 337.6 pTPM)
- UGT2B15: (cancer enriched, 78.3 pTPM)
- ALDH8A1: (group enriched, 38.6 pTPM)
- C2orf72: (group enriched, 3.7 pTPM)
- RTP3: (cancer enriched, 52.5 pTPM)
- LBP: (cancer enriched, 480.0 pTPM)
- CYP3A7-CYP3A51P (CYP3A7-CYP3A51P readthrough): (cancer enriched, 4.0 pTPM)
- APOC4-APOC2: (cancer enriched, 147.9 pTPM)
- PPP1R1A: (cancer enhanced, 55.8 pTPM)
- APOH: (cancer enriched, 4417.2 pTPM)
- TMEM86B: (cancer enriched, 30.5 pTPM)
- KHK: (group enriched, 93.0 pTPM)
- SLC25A47: (cancer enriched, 73.5 pTPM)
- ENTPD5: (group enriched, 58.9 pTPM)
- ALPI: (cancer enhanced, 4.4 pTPM)
- KLB: (cancer enriched, 14.3 pTPM)
- PNPLA3: (cancer enhanced, 6.5 pTPM)
- AQP9: (cancer enriched, 188.2 pTPM)
- MCHR1: (group enriched, 1.7 pTPM)
- DUSP9: (cancer enhanced, 15.6 pTPM)
- C2: (cancer enhanced, 250.9 pTPM)
- GSTA2: (group enriched, 244.9 pTPM)
- ACSM1 (acyl-CoA synthetase medium chain family member 1): (group enriched, 34.3 pTPM)
- CEBPA: (cancer enhanced, 171.5 pTPM)
- ALDH1L1: (cancer enhanced, 224.6 pTPM)
- ACOX2 (acyl-CoA oxidase 2): (cancer enhanced, 28.9 pTPM)
- ACOT12: (cancer enriched, 19.0 pTPM)
- AKR1B10: (cancer enhanced, 484.3 pTPM)
- SERPINF2 (serpin family F member 2): (cancer enriched, 478.7 pTPM)
- HJV: (cancer enriched, 160.2 pTPM)
- FABP1: (group enriched, 3548.7 pTPM)
- ALB: (cancer enriched, 38403.3 pTPM)
- PRAMEF15: (cancer enriched, 1.6 pTPM)
- SERPINA5: (cancer enhanced, 265.0 pTPM)
- LECT2: (cancer enriched, 101.0 pTPM)
- CYP2A13: (cancer enriched, 3.2 pTPM)
- SLC6A1: (group enriched, 25.5 pTPM)
- NAT2: (cancer enhanced, 6.7 pTPM)
- CPN2: (cancer enriched, 89.2 pTPM)
- TPPP2: (cancer enhanced, 1.6 pTPM)
- IGFBP1: (cancer enriched, 538.0 pTPM)
- EXOC3L4: (cancer enhanced, 6.5 pTPM)
- F7: (cancer enriched, 63.3 pTPM)
- BHMT2: (group enriched, 160.6 pTPM)
- XAGE5: (cancer enriched, 2.4 pTPM)
- ASPDH: (cancer enriched, 49.0 pTPM)
- THPO: (cancer enriched, 12.8 pTPM)
- F2 (coagulation factor II, thrombin): (cancer enriched, 827.3 pTPM)
- PLGLB1: (cancer enriched, 49.1 pTPM)
- CYP21A2: (cancer enhanced, 1.0 pTPM)
- SLC10A1: (cancer enriched, 84.4 pTPM)
- CFI: (cancer enhanced, 220.1 pTPM)
- MYH4: (cancer enriched, 11.0 pTPM)
- SAA1: (cancer enhanced, 1987.6 pTPM)
- HSPB9: (cancer enhanced, 5.5 pTPM)
- DBH: (cancer enhanced, 2.5 pTPM)
- SLC1A7: (group enriched, 1.6 pTPM)
- SHBG: (cancer enriched, 29.6 pTPM)
- ABCB4: (cancer enriched, 36.5 pTPM)
- TLCD4: (cancer enhanced, 19.4 pTPM)
- PRODH2: (group enriched, 64.2 pTPM)
- HSD17B13: (cancer enriched, 66.4 pTPM)
- APOA1: (cancer enriched, 9842.8 pTPM)
- FETUB (fetuin B): (cancer enriched, 44.4 pTPM)
- RBP5: (group enriched, 79.8 pTPM)
- GALK1: (cancer enhanced, 120.7 pTPM)
- PECR: (cancer enhanced, 59.3 pTPM)
- PRAMEF4: (cancer enriched, 1.0 pTPM)
- GAMT: (cancer enhanced, 355.7 pTPM)
- THRSP (thyroid hormone responsive): (cancer enhanced, 58.4 pTPM)
- C4BPB: (cancer enriched, 320.4 pTPM)
- ART4: (cancer enhanced, 8.9 pTPM)
- F9 (coagulation factor IX): (cancer enriched, 82.2 pTPM)
- ALDOB: (cancer enriched, 2587.1 pTPM)
- CYP8B1: (cancer enriched, 100.8 pTPM)
- CES2 (carboxylesterase 2): (cancer enhanced, 266.2 pTPM)
- TNFSF14: (cancer enhanced, 7.5 pTPM)
- PLA2G12B: (cancer enriched, 33.7 pTPM)
- SERPINC1: (cancer enriched, 2227.0 pTPM)
- HMGCS2: (cancer enhanced, 667.0 pTPM)
- SSX3: (cancer enhanced, 1.0 pTPM)
- SERPINA11: (cancer enriched, 120.3 pTPM)
- CLDN14: (group enriched, 18.6 pTPM)
- XPNPEP2: (cancer enhanced, 22.6 pTPM)
- GCGR: (group enriched, 9.9 pTPM)
- HAMP: (group enriched, 226.5 pTPM)
- FUOM: (cancer enriched, 145.3 pTPM)
- SNORC: (cancer enhanced, 33.2 pTPM)
- ALDH4A1: (cancer enhanced, 140.0 pTPM)
- ENPP7: (cancer enriched, 13.8 pTPM)
- CCL16: (cancer enriched, 51.3 pTPM)
- GATM: (cancer enhanced, 487.6 pTPM)
- TDO2 (tryptophan 2,3-dioxygenase): (cancer enriched, 101.8 pTPM)
- ITIH2: (cancer enriched, 850.3 pTPM)
- C3: (cancer enriched, 2548.0 pTPM)
- AKR1C1: (cancer enhanced, 650.3 pTPM)
- PLIN5: (cancer enhanced, 23.9 pTPM)
- KCNJ4: (group enriched, 2.5 pTPM)
- LPA: (cancer enriched, 4.7 pTPM)
- RGN: (cancer enriched, 93.4 pTPM)
- UGT2B4: (cancer enriched, 530.5 pTPM)
- FTCD: (cancer enriched, 232.1 pTPM)
- CYP2C19: (cancer enhanced, 3.6 pTPM)
- KNG1: (cancer enriched, 1355.5 pTPM)
- SORD: (group enriched, 60.8 pTPM)
- OXER1: (cancer enhanced, 16.0 pTPM)
- GLYATL1: (group enriched, 48.0 pTPM)
- SERPINA4 (serpin family A member 4): (group enriched, 166.5 pTPM)
- CYP3A43 (cytochrome P450 family 3 subfamily A member 43): (cancer enriched, 3.0 pTPM)
- VNN1: (cancer enhanced, 40.5 pTPM)
- EHHADH: (group enriched, 66.6 pTPM)
- UGT2B7: (group enriched, 177.7 pTPM)
- MT1B: (cancer enriched, 110.3 pTPM)
- VEGFD: (cancer enhanced, 3.0 pTPM)
- A1BG: (cancer enriched, 695.5 pTPM)
- ANGPTL3: (cancer enriched, 124.8 pTPM)
- CES1: (group enriched, 1511.8 pTPM)
- CYP1A2: (group enriched, 33.0 pTPM)
- TMEM176B: (cancer enhanced, 1272.9 pTPM)
- PPP1R3G: (cancer enhanced, 7.6 pTPM)
- CYP4A22: (cancer enriched, 44.5 pTPM)
- CYP2C8: (cancer enriched, 145.9 pTPM)
- AGMO: (cancer enhanced, 31.8 pTPM)
- PON3: (group enriched, 123.9 pTPM)
- ACMSD: (group enriched, 60.5 pTPM)
- SMLR1: (cancer enriched, 19.6 pTPM)
- CYP3A5: (cancer enhanced, 147.7 pTPM)
- CYP2A6: (cancer enriched, 543.1 pTPM)
- BAAT: (cancer enriched, 223.1 pTPM)
- CFHR4: (cancer enriched, 30.7 pTPM)
- CUX2: (cancer enhanced, 7.1 pTPM)
- NR1I2: (group enriched, 10.5 pTPM)
- SLC30A10: (cancer enriched, 18.9 pTPM)
- TAT: (cancer enriched, 253.6 pTPM)
- EPO: (group enriched, 2.7 pTPM)
- F10: (cancer enriched, 183.2 pTPM)
- CYP17A1: (cancer enhanced, 49.7 pTPM)
- FGL1: (cancer enriched, 1379.0 pTPM)
- BANF2: (cancer enhanced, 1.0 pTPM)
- ABCA6: (cancer enriched, 9.6 pTPM)
- FMO3: (cancer enriched, 198.5 pTPM)
- AOX1: (cancer enriched, 187.1 pTPM)
- PROC: (cancer enriched, 301.0 pTPM)
- SSX1: (cancer enhanced, 11.7 pTPM)
- PGLYRP2: (cancer enriched, 92.8 pTPM)
- ORM1 (orosomucoid 1): (cancer enriched, 7670.7 pTPM)
- GLYAT: (group enriched, 76.2 pTPM)
- C6: (cancer enhanced, 78.0 pTPM)
- UPP2: (group enriched, 5.2 pTPM)
- UGT1A4 (UDP glucuronosyltransferase family 1 member A4): (cancer enriched, 155.1 pTPM)
- SDS: (cancer enriched, 377.9 pTPM)
- TMPRSS15: (group enriched, 1.0 pTPM)
- ACSM2B (acyl-CoA synthetase medium chain family member 2B): (group enriched, 216.5 pTPM)
- ITIH4: (cancer enriched, 656.9 pTPM)
- PFKFB1: (cancer enriched, 11.3 pTPM)
- GPT: (cancer enriched, 65.4 pTPM)
- UGT1A9: (group enriched, 96.8 pTPM)
- PROX1: (cancer enhanced, 21.1 pTPM)
- BDH1: (cancer enhanced, 91.7 pTPM)
- CYP3A7: (cancer enriched, 96.4 pTPM)
- PAGE1: (cancer enhanced, 15.8 pTPM)
- CP: (cancer enhanced, 299.2 pTPM)
- GNMT: (group enriched, 95.4 pTPM)
- ELOVL2 (ELOVL fatty acid elongase 2): (group enriched, 29.4 pTPM)
- CFHR2: (cancer enriched, 612.9 pTPM)
- CHST13 (carbohydrate sulfotransferase 13): (cancer enhanced, 29.0 pTPM)
- CTH: (group enriched, 41.6 pTPM)
- ARID3C: (cancer enhanced, 2.5 pTPM)
- REEP6: (cancer enhanced, 267.5 pTPM)
- HPD: (cancer enriched, 1099.3 pTPM)
- APOC4: (cancer enriched, 478.0 pTPM)
- LIPC: (group enriched, 66.6 pTPM)
- CYP2D6: (cancer enriched, 47.8 pTPM)
- CREB3L3: (cancer enriched, 135.4 pTPM)
- CRYBB1: (group enriched, 4.3 pTPM)
- CYP2E1 (cytochrome P450 family 2 subfamily E member 1): (cancer enriched, 1994.7 pTPM)
- C5: (cancer enriched, 102.4 pTPM)
- PHYH: (cancer enhanced, 223.3 pTPM)
- ACSM5: (group enriched, 41.9 pTPM)
- HSD11B1: (cancer enriched, 301.8 pTPM)
- COLEC11: (cancer enhanced, 31.7 pTPM)
- PIPOX: (group enriched, 165.7 pTPM)
- ADH4: (cancer enriched, 353.8 pTPM)
- ENSG00000273047: (cancer enriched, 23.6 pTPM)
- TFR2: (cancer enriched, 184.1 pTPM)
- AHSG: (cancer enriched, 2368.8 pTPM)
- CYP4A11: (group enriched, 147.4 pTPM)
- TMEM82: (cancer enhanced, 13.7 pTPM)
- ADHFE1: (cancer enhanced, 5.0 pTPM)
- G6PC1: (cancer enriched, 161.6 pTPM)
- ITIH1: (cancer enriched, 775.0 pTPM)
- PCSK6: (group enriched, 68.1 pTPM)
- GLT1D1: (group enriched, 9.1 pTPM)
- PZP: (cancer enhanced, 1.3 pTPM)
- ASGR2: (cancer enriched, 500.0 pTPM)
- CYP3A4: (cancer enriched, 470.7 pTPM)
- GLUL: (cancer enhanced, 839.1 pTPM)
- LEAP2: (cancer enriched, 145.6 pTPM)
- APOC2: (cancer enriched, 6709.2 pTPM)
- GSTA1: (cancer enhanced, 712.6 pTPM)
- KLKB1: (cancer enriched, 45.1 pTPM)
- CYP2B6: (cancer enhanced, 39.0 pTPM)
- GLS2: (cancer enriched, 24.7 pTPM)
- GLYCTK: (cancer enhanced, 40.3 pTPM)
- BHMT: (group enriched, 167.4 pTPM)
- HPX: (cancer enriched, 1671.5 pTPM)
- SULT1A2: (cancer enhanced, 22.8 pTPM)
- HYAL1: (cancer enhanced, 70.7 pTPM)
- CYP2A7: (group enriched, 53.0 pTPM)
- NR1H4: (group enriched, 40.0 pTPM)
- HGD: (cancer enhanced, 294.2 pTPM)
- LEPR: (cancer enriched, 39.8 pTPM)
- EPHX1: (cancer enriched, 2047.5 pTPM)
- SERPINA10: (cancer enriched, 88.5 pTPM)
- MST1: (cancer enriched, 182.3 pTPM)
- MT1A (metallothionein 1A): (cancer enhanced, 84.3 pTPM)
- ANG: (cancer enriched, 832.0 pTPM)
- PKLR: (cancer enriched, 70.9 pTPM)
- SARDH: (cancer enriched, 41.5 pTPM)
- ABCG8: (cancer enriched, 15.3 pTPM)
- HRG: (cancer enriched, 1355.7 pTPM)
- ORM2: (cancer enriched, 2268.7 pTPM)
- CYP4F12: (cancer enhanced, 16.5 pTPM)
- SLC2A2: (cancer enriched, 135.0 pTPM)
- SERPINA3: (cancer enhanced, 2219.0 pTPM)
- APOA2: (cancer enriched, 39828.6 pTPM)
- LGALS14: (cancer enriched, 13.6 pTPM)
- RNASE4: (cancer enhanced, 108.4 pTPM)
- CCDC152: (group enriched, 40.5 pTPM)
- CYP4F2: (cancer enriched, 47.1 pTPM)
- INSIG1: (cancer enriched, 236.7 pTPM)
- ANGPTL6: (group enriched, 2.5 pTPM)
- ALDH1A1: (cancer enhanced, 682.5 pTPM)
- SLC25A18 (solute carrier family 25 member 18): (group enriched, 26.8 pTPM)
- SULT1A1: (cancer enhanced, 118.0 pTPM)
- AKR1D1: (cancer enriched, 34.1 pTPM)
- ONECUT1: (group enriched, 5.5 pTPM)
- F13B: (cancer enriched, 57.9 pTPM)
- ITIH3: (cancer enriched, 581.3 pTPM)
- SLC22A9: (cancer enriched, 23.5 pTPM)
- GJB1: (cancer enhanced, 288.9 pTPM)
- INHBC: (cancer enriched, 41.2 pTPM)
- SULT1B1: (group enriched, 5.0 pTPM)
- CFB: (cancer enriched, 1490.2 pTPM)
- RDH16: (cancer enriched, 112.6 pTPM)
- SERPINA12: (group enriched, 3.8 pTPM)
- HPN: (cancer enhanced, 316.9 pTPM)
- CFH: (cancer enriched, 549.3 pTPM)
- SLC23A1: (group enriched, 13.2 pTPM)
- NECAB2: (cancer enhanced, 19.2 pTPM)
- AS3MT: (cancer enhanced, 43.3 pTPM)

Gene class: Elevated expression in Liver Hepatocellular Carcinoma (TCGA) (cancer)
